Organism: Mus musculus
Source: Gene Ontology annotations
Aspect: biological process
Further genes annotated only to more specific terms: 324
Evidence codes: IDA direct assay; IEA electronic annotation; IGI genetic interaction; IMP mutant phenotype; ISO sequence orthology

Genes annotated directly (30):
- Abcg2 (ATP binding cassette subfamily G member 2 (Junior blood group)): acts upstream of or within, IMP PMID:31555729
- Bbs10 (Bardet-Biedl syndrome 10): acts upstream of or within, IMP PMID:36700052
- Bhlhe40 (basic helix-loop-helix family, member e40): involved in, ISO
- Cry1 (cryptochrome circadian regulator 1): involved in, IMP PMID:29561690
- Cry2 (cryptochrome circadian regulator 2): involved in, IMP PMID:29561690; IEA; ISO
- Drd2 (dopamine receptor D2): acts upstream of or within, IMP PMID:16715079
- Elk1 (ETS transcription factor ELK1): involved in, ISO; IEA
- Fech (ferrochelatase): acts upstream of or within, IMP PMID:1939658
- Gh (growth hormone): involved in, ISO; IEA
- Gja10 (gap junction protein, alpha 10): acts upstream of or within, IMP (occurs in retina layer) PMID:16820008
- Gnat1 (G protein subunit alpha transducin 1): acts upstream of or within, IDA PMID:19815523; IGI with Gnat2 PMID:19815523; IMP PMID:19815523; IGI with Gnat2 PMID:21124780
- Gnat2 (G protein subunit alpha transducin 2): acts upstream of or within, IDA PMID:19815523; IGI with Gnat1 PMID:19815523; IMP PMID:19815523; IGI with Gnat1 PMID:21124780; 1 more
- Gpr179 (G protein-coupled receptor 179): acts upstream of or within, IMP PMID:22865473
- Grk1 (G protein-coupled receptor kinase 1): acts upstream of or within, IMP (occurs in retinal rod cell; occurs in retina) PMID:10097103 | involved in, IEA
- Guca1b (guanylate cyclase activator 1B): involved in, IMP PMID:29549122
- Gucy2f (guanylate cyclase 2f): involved in, IMP PMID:17255100
- Iglon5 (IgLON family member 5): acts upstream of or within, IMP PMID:38657185
- Kmt2a (lysine (K)-specific methyltransferase 2A): acts upstream of or within, IMP PMID:25834037
- Large1 (LARGE xylosyl- and glucuronyltransferase 1): acts upstream of or within, IMP PMID:22865473
- Lrit1 (leucine-rich repeat, immunoglobulin-like and transmembrane domains 1): acts upstream of or within, IMP (occurs in photoreceptor ribbon synapse) PMID:29590623
- Lrit3 (leucine-rich repeat, immunoglobulin-like and transmembrane domains 3): acts upstream of or within, IMP PMID:31959619
- Mapk10 (mitogen-activated protein kinase 10): involved in, IMP PMID:22441692
- Myo15a (myosin XVA): involved in, ISO; IEA
- Pparg (peroxisome proliferator activated receptor gamma): involved in, IDA PMID:19041764
- Rho (rhodopsin): acts upstream of or within, IMP (occurs in retinal rod cell) PMID:16723493
- Ric8a (RIC8 guanine nucleotide exchange factor A): acts upstream of or within, IMP PMID:16221497
- Slc1a2 (solute carrier family 1 (glial high affinity glutamate transporter), member 2): acts upstream of or within, IMP (occurs in retina) PMID:9539795
- Slc1a3 (solute carrier family 1 (glial high affinity glutamate transporter), member 3): acts upstream of or within, IMP (occurs in retina) PMID:9539795
- Slc24a1 (solute carrier family 24 (sodium/potassium/calcium exchanger), member 1): involved in, IMP PMID:26246500
- Slc4a10 (solute carrier family 4, sodium bicarbonate cotransporter-like, member 10): acts upstream of or within, IMP PMID:18165320

Genes annotated directly: involved in, IEA (9):
- Rpe65 (retinal pigment epithelium 65)
- Fos (Fos proto-oncogene, AP-1 transcription factor subunit)
- Dusp1 (dual specificity phosphatase 1)
- Rp1 (retinitis pigmentosa 1 (human))
- Rom1 (rod outer segment membrane protein 1)
- Jund (jun D proto-oncogene, AP-1 transcription factor subunit)
- Prph2 (peripherin 2)
- Aanat (arylalkylamine N-acetyltransferase)
- Grin2a (glutamate receptor, ionotropic, NMDA2A (epsilon 1))

GO term: response to light stimulus
Any process that results in a change in state or activity of a cell or an organism (in terms of movement, secretion, enzyme production, gene expression, etc.) as a result of a light stimulus, electromagnetic radiation of wavelengths classified as infrared, visible or ultraviolet light.
Identifier: GO:0009416
Parent terms: is a response to radiation
Child terms with annotated genes: visual behavior (85); response to UV (167); detection of light stimulus (60); response to blue light (5); response to red or far red light (1); response to light intensity (20); photoperiodism (29); photoresponse recovery (6); cellular response to light stimulus (119)
